# sensitive to lithium chloride and sodium dodecyl sulfate (part 1 of 3)

Organism: Schizosaccharomyces pombe
Source: PomBase single-locus phenotype annotations

A phenotype observed in the vegetative growth phase of the life cycle in which cells show increased sensitivity to a combination of lithium chloride and sodium dodecyl sulfate. Cells stop growing (and may die) at concentrations of lithium chloride and sodium dodecyl sulfate that allow wild type cells to grow.

Genes whose perturbation gives this phenotype (1262):
- agn1 (cell wall glucan endo-1,3-alpha-glucosidase Agn1): agn1delta (deletion, cell growth assay) PMID:37787768
- ubi4 (ubiquitin): ubi4delta (deletion, cell growth assay) PMID:37787768
- hbs1: hbs1delta (deletion, cell growth assay) PMID:37787768
- hhy1: hhy1delta (deletion, cell growth assay) PMID:37787768
- rev7: rev7delta (deletion, cell growth assay) PMID:37787768
- iec5: iec5delta (deletion, cell growth assay) PMID:37787768
- rpl1101: rpl1101delta (deletion, cell growth assay) PMID:37787768
- usp102 (U1 snRNP-associated protein Usp102): usp102delta (deletion, cell growth assay) PMID:37787768
- slm1: slm1delta (deletion, cell growth assay) PMID:37787768
- arp6 (Swr1 actin-like protein Arp6): arp6delta (deletion, cell growth assay) PMID:37787768
- SPOM_SPCC553.12C (transmembrane transporter): SPCC553.12cdelta (deletion, cell growth assay) PMID:37787768
- puf5: puf5delta (deletion, cell growth assay) PMID:37787768
- cch1: cch1delta (deletion, cell growth assay) PMID:37787768
- brl1: brl1delta (deletion, cell growth assay) PMID:37787768
- nbl1 (borealin N terminal domain-containing protein): nbl1delta (deletion, cell growth assay) PMID:37787768
- SPOM_SPBC20F10.02C: SPBC20F10.02cdelta (deletion, cell growth assay) PMID:37787768
- dhc1: dhc1delta (deletion, cell growth assay) PMID:37787768
- rog1: rog1delta (deletion, cell growth assay) PMID:37787768
- fra1: fra1delta (deletion, cell growth assay) PMID:37787768
- mug72: mug72delta (deletion, cell growth assay) PMID:37787768
- iwr1 (RNA polymerase II nuclear import protein Iwr1): iwr1delta (deletion, cell growth assay) PMID:37787768
- rbm8: rbm8delta (deletion, cell growth assay) PMID:37787768
- naa40: naa40delta (deletion, cell growth assay) PMID:37787768
- kap123: kap123delta (deletion, cell growth assay) PMID:37787768
- dtd1: dtd1delta (deletion, cell growth assay) PMID:37787768
- SPOM_SPBPB21E7.05: SPBPB21E7.05delta (deletion, cell growth assay) PMID:37787768
- png2: png2delta (deletion, cell growth assay) PMID:37787768
- SPOM_SPBC23G7.13C: SPBC23G7.13cdelta (deletion, cell growth assay) PMID:37787768
- spf38: spf38delta (deletion, cell growth assay) PMID:37787768
- ubp15: ubp15delta (deletion, cell growth assay) PMID:37787768
- mug137: mug137delta (deletion, cell growth assay) PMID:37787768
- SPOM_SPBC3B8.08: SPBC3B8.08delta (deletion, cell growth assay) PMID:37787768
- SPOM_SPCC320.03: rgt1delta (deletion, cell growth assay) PMID:37787768
- edc3: edc3delta (deletion, cell growth assay) PMID:37787768
- spf1: spf1delta (deletion, cell growth assay) PMID:37787768
- tps3: tps3delta (deletion, cell growth assay) PMID:37787768
- psg2: psg2delta (deletion, cell growth assay) PMID:37787768
- erg5: erg5delta (deletion, cell growth assay) PMID:37787768
- SPOM_SPBC18H10.05: SPBC18H10.05delta (deletion, cell growth assay) PMID:37787768
- puf1: puf1delta (deletion, cell growth assay) PMID:37787768
- csk1 (cyclin-dependent kinase-activating kinase Csk1): csk1delta (deletion, cell growth assay) PMID:37787768
- atg2: atg2delta (deletion, cell growth assay) PMID:37787768
- SPOM_SPCPB16A4.06C: SPCPB16A4.06cdelta (deletion, cell growth assay) PMID:37787768
- amo1: amo1delta (deletion, cell growth assay) PMID:37787768
- SPOM_SPAC15E1.02C: SPAC15E1.02cdelta (deletion, cell growth assay) PMID:37787768
- grp1: grp1delta (deletion, cell growth assay) PMID:37787768
- ckb2: ckb2delta (deletion, cell growth assay) PMID:37787768
- lcp1: lcp1delta (deletion, cell growth assay) PMID:37787768
- vps26: vps26delta (deletion, cell growth assay) PMID:37787768
- SPOM_SPBC557.02C: SPBC557.02cdelta (deletion, cell growth assay) PMID:37787768
- mug68: mug68delta (deletion, cell growth assay) PMID:37787768
- hse1: hse1delta (deletion, cell growth assay) PMID:37787768
- fep1: fep1delta (deletion, cell growth assay) PMID:37787768
- vps71: vps71delta (deletion, cell growth assay) PMID:37787768
- SPOM_SPBC36.11: SPBC36.11delta (deletion, cell growth assay) PMID:37787768
- SPOM_SPAC17A5.05C: SPAC17A5.05cdelta (deletion, cell growth assay) PMID:37787768
- rbm10 (RNA-binding protein): rbm10delta (deletion, cell growth assay) PMID:37787768
- fau1: fau1delta (deletion, cell growth assay) PMID:37787768
- chr4: chr4delta (deletion, cell growth assay) PMID:37787768
- SPOM_SPAPB8E5.08: SPAPB8E5.08delta (deletion, cell growth assay) PMID:37787768
- tps1: tps1delta (deletion, cell growth assay) PMID:37787768
- tip1: tip1delta (deletion, cell growth assay) PMID:37787768
- pdp3: pdp3delta (deletion, cell growth assay) PMID:37787768
- vps11: vps11delta (deletion, cell growth assay) PMID:37787768
- SPOM_SPACUNK4.13C: ola2delta (deletion, cell growth assay) PMID:37787768
- pex3: pex3delta (deletion, cell growth assay) PMID:37787768
- rsc1: rsc1delta (deletion, cell growth assay) PMID:37787768
- SPOM_SPAC1834.10C: SPAC1834.10cdelta (deletion, cell growth assay) PMID:37787768
- mug65: spo73delta (deletion, cell growth assay) PMID:37787768
- rnf10: rnf10delta (deletion, cell growth assay) PMID:37787768
- hsp3103: hsp3103delta (deletion, cell growth assay) PMID:37787768
- ser1: ser1delta (deletion, cell growth assay) PMID:37787768
- omh1: omh1delta (deletion, cell growth assay) PMID:37787768
- mdh1: mdh1delta (deletion, cell growth assay) PMID:37787768
- SPOM_SPAC1B3.08: SPAC1B3.08delta (deletion, cell growth assay) PMID:37787768
- tma22: tma22delta (deletion, cell growth assay) PMID:37787768
- rtn1: rtn1delta (deletion, cell growth assay) PMID:37787768
- SPOM_SPBC428.12C: SPBC428.12cdelta (deletion, cell growth assay) PMID:37787768
- say1: say1delta (deletion, cell growth assay) PMID:37787768
- ssa2: ssa2delta (deletion, cell growth assay) PMID:37787768
- imp1: imp1delta (deletion, cell growth assay) PMID:37787768
- wtf23: wtf23delta (deletion, cell growth assay) PMID:37787768
- apl3: apl3delta (deletion, cell growth assay) PMID:37787768
- mug157 (protein mug157): mug157delta (deletion, cell growth assay) PMID:37787768
- SPOM_SPAC30D11.14C: SPAC30D11.14cdelta (deletion, cell growth assay) PMID:37787768
- SPOM_SPAC6F6.11C: SPAC6F6.11cdelta (deletion, cell growth assay) PMID:37787768
- snd301: snd301delta (deletion, cell growth assay) PMID:37787768
- kms1: kms1delta (deletion, cell growth assay) PMID:37787768
- wee1: wee1delta (deletion, cell growth assay) PMID:37787768
- SPOM_SPAC8C9.04: SPAC8C9.04delta (deletion, cell growth assay) PMID:37787768
- SPOM_SPAC1687.17C: SPAC1687.17cdelta (deletion, cell growth assay) PMID:37787768
- hem3: hem3delta (deletion, cell growth assay) PMID:37787768
- atd1: atd1delta (deletion, cell growth assay) PMID:37787768
- slr1: slr1delta (deletion, cell growth assay) PMID:37787768
- atg1801: atg1801delta (deletion, cell growth assay) PMID:37787768
- rpl2301: rpl2301delta (deletion, cell growth assay) PMID:37787768
- ght5: ght5delta (deletion, cell growth assay) PMID:37787768
- amt1: amt1delta (deletion, cell growth assay) PMID:37787768
- pdi3: pdi3delta (deletion, cell growth assay) PMID:37787768
- plt1: plt1delta (deletion, cell growth assay) PMID:37787768
- coa4: coa4delta (deletion, cell growth assay) PMID:37787768
- fic1: fic1delta (deletion, cell growth assay) PMID:37787768
- cfr1 (CHS5-like protein Cfr1): cfr1delta (deletion, cell growth assay) PMID:37787768
- SPOM_SPCC4B3.06C: SPCC4B3.06cdelta (deletion, cell growth assay) PMID:37787768
- ntu1: ntu1delta (deletion, cell growth assay) PMID:37787768
- SPOM_SPAC977.17: aqp1delta (deletion, cell growth assay) PMID:37787768
- atd3: atd3delta (deletion, cell growth assay) PMID:37787768
- ypa1: ypa1delta (deletion, cell growth assay) PMID:37787768
- mpg2: mpg2delta (deletion, cell growth assay) PMID:37787768
- emp46: emp43delta (deletion, cell growth assay) PMID:37787768
- spc2: spc2delta (deletion, cell growth assay) PMID:37787768
- ric1 (Rab-specific(Ryh1/Ypt6) Ric1-Rgp1 guanyl-nucleotide exchange factor subunit Ric1/Sat4): ric1delta (deletion, cell growth assay) PMID:37787768
- irc20: irc20delta (deletion, cell growth assay) PMID:37787768
- SPOM_SPBP4H10.07: SPBP4H10.07delta (deletion, cell growth assay) PMID:37787768
- ccq1: ccq1delta (deletion, cell growth assay) PMID:37787768
- alg8: alg8delta (deletion, cell growth assay) PMID:37787768
- tma20: tma20delta (deletion, cell growth assay) PMID:37787768
- chp1: chp1delta (deletion, cell growth assay) PMID:37787768
- arg3 (ornithine carbamoyltransferase Arg3): arg3delta (deletion, cell growth assay) PMID:37787768
- ght8: ght8delta (deletion, cell growth assay) PMID:37787768
- SPOM_SPBP4H10.19C: cnx2delta (deletion, cell growth assay) PMID:37787768
- mre11: mre11delta (deletion, cell growth assay) PMID:37787768
- SPOM_SPCC1393.12: SPCC1393.12delta (deletion, cell growth assay) PMID:37787768
- SPOM_SPAC6B12.14C: SPAC6B12.14cdelta (deletion, cell growth assay) PMID:37787768
- mrs2: mrs2delta (deletion, cell growth assay) PMID:37787768
- SPOM_SPBPB21E7.09: SPBPB21E7.09delta (deletion, cell growth assay) PMID:37787768
- tvp23: tvp23delta (deletion, cell growth assay) PMID:37787768
- mti2: mti2delta (deletion, cell growth assay) PMID:37787768
- cta4: cta4delta (deletion, cell growth assay) PMID:37787768
- sec67: sec67delta (deletion, cell growth assay) PMID:37787768
- ddr48: ddr48delta (deletion, cell growth assay) PMID:37787768
- cyr1: cyr1delta (deletion, cell growth assay) PMID:37787768
- abo2: abo2delta (deletion, cell growth assay) PMID:37787768
- img2: img2delta (deletion, cell growth assay) PMID:37787768
- vps8 (WD repeat-containing protein Vps8): vps8delta (deletion, cell growth assay) PMID:37787768
- tho5: tho5delta (deletion, cell growth assay) PMID:37787768
- wtf13: wtf13delta (deletion, cell growth assay) PMID:37787768
- rpl4301: rpl4301delta (deletion, cell growth assay) PMID:37787768
- inh1: inh1delta (deletion, cell growth assay) PMID:37787768
- swd3: swd3delta (deletion, cell growth assay) PMID:37787768
- pdp1 (PWWP domain protein Pdp1): pdp1delta (deletion, cell growth assay) PMID:37787768
- rps902: rps902delta (deletion, cell growth assay) PMID:37787768
- clr4: clr4delta (deletion, cell growth assay) PMID:37787768
- csx1: csx1delta (deletion, cell growth assay) PMID:37787768
- csi1: csi1delta (deletion, cell growth assay) PMID:37787768
- nem1: nem1delta (deletion, cell growth assay) PMID:37787768
- plg7: plg7delta (deletion, cell growth assay) PMID:37787768
- SPOM_SPAC521.03 (dehydrogenase): SPAC521.03delta (deletion, cell growth assay) PMID:37787768
- ser2: ser2delta (deletion, cell growth assay) PMID:37787768
- dsc5: dsc5delta (deletion, cell growth assay) PMID:37787768
- pet2 (triose phosphate transmembrane transporter): pet2delta (deletion, cell growth assay) PMID:37787768
- leo1: leo1delta (deletion, cell growth assay) PMID:37787768
- SPOM_SPCC965.09: SPCC965.09delta (deletion, cell growth assay) PMID:37787768
- SPOM_SPCC584.03C: SPCC584.03cdelta (deletion, cell growth assay) PMID:37787768
- mrm2: mrm2delta (deletion, cell growth assay) PMID:37787768
- atg3: atg3delta (deletion, cell growth assay) PMID:37787768
- red1: red1delta (deletion, cell growth assay) PMID:37787768
- myp2: myp2delta (deletion, cell growth assay) PMID:37787768
- mso1: mso1delta (deletion, cell growth assay) PMID:37787768
- imt2: imt2delta (deletion, cell growth assay) PMID:37787768
- spo15: spo15delta (deletion, cell growth assay) PMID:37787768
- sti1: sti1delta (deletion, cell growth assay) PMID:37787768
- rpl1202 (60S ribosomal protein uL11): rpl1202delta (deletion, cell growth assay) PMID:37787768
- SPBC460.04c: SPBC460.04cdelta (deletion, cell growth assay) PMID:37787768
- pgt1: pgt1delta (deletion, cell growth assay) PMID:37787768
- SPOM_SPBC16E9.02C: SPBC16E9.02cdelta (deletion, cell growth assay) PMID:37787768
- mug10: mug10delta (deletion, cell growth assay) PMID:37787768
- tah18: tah18delta (deletion, cell growth assay) PMID:37787768
- sle1: sle1delta (deletion, cell growth assay) PMID:37787768
- rgp1: rgp1delta (deletion, cell growth assay) PMID:37787768
- nap2: nap2delta (deletion, cell growth assay) PMID:37787768
- rpp201: rpp201delta (deletion, cell growth assay) PMID:37787768
- gas5: gas5delta (deletion, cell growth assay) PMID:37787768
- gsf2: gsf2delta (deletion, cell growth assay) PMID:37787768
- sfk1: sfk1delta (deletion, cell growth assay) PMID:37787768
- hsr1 (DNA-binding transcription factor Hsr1): hsr1delta (deletion, cell growth assay) PMID:37787768
- smp4: smp4delta (deletion, cell growth assay) PMID:37787768
- acl1: acl1delta (deletion, cell growth assay) PMID:37787768
- fis1: fis1delta (deletion, cell growth assay) PMID:37787768
- rps2602 (40S ribosomal protein eS26): rps2602delta (deletion, cell growth assay) PMID:37787768
- gpt1: gpt1delta (deletion, cell growth assay) PMID:37787768
- SPOM_SPCC18.20: SPCC18.20delta (deletion, cell growth assay) PMID:37787768
- afg1: afg1delta (deletion, cell growth assay) PMID:37787768
- SPOM_SPCC191.03C (uncharacterized protein): SPCC191.03cdelta (deletion, cell growth assay) PMID:37787768
- SPOM_SPBC1604.03C: SPBC1604.03cdelta (deletion, cell growth assay) PMID:37787768
- SPOM_SPCC191.06: SPCC191.06delta (deletion, cell growth assay) PMID:37787768
- tom7: tom7delta (deletion, cell growth assay) PMID:37787768
- vps5: vps5delta (deletion, cell growth assay) PMID:37787768
- pho843: pho843delta (deletion, cell growth assay) PMID:37787768
- pex12: pex12delta (deletion, cell growth assay) PMID:37787768
- SPOM_SPAC11D3.16C: SPAC11D3.16cdelta (deletion, cell growth assay) PMID:37787768
- lub1: lub1delta (deletion, cell growth assay) PMID:37787768
- cbh1: cbh1delta (deletion, cell growth assay) PMID:37787768
- ppr1 (PPR repeat-containing protein Ppr1): ppr1delta (deletion, cell growth assay) PMID:37787768
- mok12: mok12delta (deletion, cell growth assay) PMID:37787768
- vps55: vps55delta (deletion, cell growth assay) PMID:37787768
- cmt2 (catechol O-methyltransferase 2): cmt2delta (deletion, cell growth assay) PMID:37787768
- reg1: reg1delta (deletion, cell growth assay) PMID:37787768
- sfr1: sfr1delta (deletion, cell growth assay) PMID:37787768
- cig1: cig1delta (deletion, cell growth assay) PMID:37787768
- hot15: hot15delta (deletion, cell growth assay) PMID:37787768
- SPOM_SPAC688.03C: SPAC688.03cdelta (deletion, cell growth assay) PMID:37787768
- SPOM_SPAPB1A10.08 (uncharacterized protein): SPAPB1A10.08delta (deletion, cell growth assay) PMID:37787768
- llp1: llp1delta (deletion, cell growth assay) PMID:37787768
- SPOM_SPCC4G3.12C: SPCC4G3.12cdelta (deletion, cell growth assay) PMID:37787768
- sep1: sep1delta (deletion, cell growth assay) PMID:37787768
- SPOM_SPCC569.09: SPCC569.09delta (deletion, cell growth assay) PMID:37787768
- mug94: mug94delta (deletion, cell growth assay) PMID:37787768
- fpb26: fbp26delta (deletion, cell growth assay) PMID:37787768
- avt3 (vacuolar amino acid transmembrane transporter Avt3): avt3delta (deletion, cell growth assay) PMID:37787768
- SPOM_SPCC1840.07C (phosphoprotein phosphatase): SPCC1840.07cdelta (deletion, cell growth assay) PMID:37787768
- SPOM_SPAC869.01: SPAC869.01delta (deletion, cell growth assay) PMID:37787768
- brl2: brl2delta (deletion, cell growth assay) PMID:37787768
- ste24: ste24delta (deletion, cell growth assay) PMID:37787768
- tcb1: tcb1delta (deletion, cell growth assay) PMID:37787768
- mex67 (nucleoporin Mex67): mex67delta (deletion, cell growth assay) PMID:37787768
- nhe1 (plasma membrane/prospore membrane sodium ion/proton antiporter Nhe1/Sod2): nhe1delta (deletion, cell growth assay) PMID:37787768
- myo51: myo51delta (deletion, cell growth assay) PMID:37787768
- SPOM_SPAC4G8.08: mrs4delta (deletion, cell growth assay) PMID:37787768
- arx1: arx1delta (deletion, cell growth assay) PMID:37787768
- fbh1: fbh1delta (deletion, cell growth assay) PMID:37787768
- SPOM_SPAC1039.03: SPAC1039.03delta (deletion, cell growth assay) PMID:37787768
- yhm2: yhm2delta (deletion, cell growth assay) PMID:37787768
- arg41 (argininosuccinate lyase): arg41delta (deletion, cell growth assay) PMID:37787768
- pfa3: pfa3delta (deletion, cell growth assay) PMID:37787768
- csn71: csn71delta (deletion, cell growth assay) PMID:37787768
- ftm4: ftm4delta (deletion, cell growth assay) PMID:37787768
- cmr2 (AMP binding enzyme): cmr2delta (deletion, cell growth assay) PMID:37787768
- nab2 (poly(A)-binding protein Nab2): nab2delta (deletion, cell growth assay) PMID:37787768
- SPOM_SPBC18E5.10: SPBC18E5.10delta (deletion, cell growth assay) PMID:37787768
- pan5: pan5delta (deletion, cell growth assay) PMID:37787768
- kin1: kin1delta (deletion, cell growth assay) PMID:37787768
- ure2: ure2delta (deletion, cell growth assay) PMID:37787768
- mms2: mms2delta (deletion, cell growth assay) PMID:37787768
- doa10: doa10delta (deletion, cell growth assay) PMID:37787768
- tcd1: tcd1delta (deletion, cell growth assay) PMID:37787768
- fft3: fft3delta (deletion, cell growth assay) PMID:37787768
- rad24: rad24delta (deletion, cell growth assay) PMID:37787768
- sec71: sec71delta (deletion, cell growth assay) PMID:37787768
- eki1: eki1delta (deletion, cell growth assay) PMID:37787768
- cwf14: cwf14delta (deletion, cell growth assay) PMID:37787768
- pan3: pan3delta (deletion, cell growth assay) PMID:37787768
- plb3 (lysophospholipase Plb3): plb3delta (deletion, cell growth assay) PMID:37787768
- zym1: zym1delta (deletion, cell growth assay) PMID:37787768
- tip41: tip41delta (deletion, cell growth assay) PMID:37787768
- rbm17: rbm17delta (deletion, cell growth assay) PMID:37787768
- met10: met10delta (deletion, cell growth assay) PMID:37787768
- rsp1: rsp1delta (deletion, cell growth assay) PMID:37787768
- ada1: ada1delta (deletion, cell growth assay) PMID:37787768
- otg2: otg2delta (deletion, cell growth assay) PMID:37787768
- SPOM_SPBC12D12.05C: SPBC12D12.05cdelta (deletion, cell growth assay) PMID:37787768
- hpt1: hpt1delta (deletion, cell growth assay) PMID:37787768
- fmo1: fmo1delta (deletion, cell growth assay) PMID:37787768
- SPOM_SPBC16H5.12C: SPBC16H5.12cdelta (deletion, cell growth assay) PMID:37787768
- ubr11: ubr11delta (deletion, cell growth assay) PMID:37787768
- pex7: pex7delta (deletion, cell growth assay) PMID:37787768
- ubp1: ubp1delta (deletion, cell growth assay) PMID:37787768
- SPOM_SPACUNK4.15: SPACUNK4.15delta (deletion, cell growth assay) PMID:37787768
- thi201: thi201delta (deletion, cell growth assay) PMID:37787768
- tas3 (RITS complex subunit 3): tas3delta (deletion, cell growth assay) PMID:37787768
- ugp1: ugp1delta (deletion, cell growth assay) PMID:37787768
- arp9: arp9delta (deletion, cell growth assay) PMID:37787768
- mto1: mto1delta (deletion, cell growth assay) PMID:37787768
- rec15: rec15delta (deletion, cell growth assay) PMID:37787768
- atg15: atg15delta (deletion, cell growth assay) PMID:37787768
- SPOM_SPBC21H7.03C (multiple inositol polyphosphate phosphatase): SPBC21H7.03cdelta (deletion, cell growth assay) PMID:37787768
- hrp3: hrp3delta (deletion, cell growth assay) PMID:37787768
- vps1301: vps1301delta (deletion, cell growth assay) PMID:37787768
- wis4: wis4delta (deletion, cell growth assay) PMID:37787768
- SPOM_SPAC683.03: SPAC683.03delta (deletion, cell growth assay) PMID:37787768
- apc15: apc15delta (deletion, cell growth assay) PMID:37787768
- SPOM_SPCC576.17C: SPCC576.17cdelta (deletion, cell growth assay) PMID:37787768
- stg1: stg1delta (deletion, cell growth assay) PMID:37787768
- SPOM_SPBC25B2.10: cru1delta (deletion, cell growth assay) PMID:37787768
- SPOM_SPBC21C3.14C: SPBC21C3.14cdelta (deletion, cell growth assay) PMID:37787768
- did2: did2delta (deletion, cell growth assay) PMID:37787768
- rbd4: rbd4delta (deletion, cell growth assay) PMID:37787768
- alg9: alg9delta (deletion, cell growth assay) PMID:37787768
- rps1001: rps1001delta (deletion, cell growth assay) PMID:37787768
- hrp1: hrp1delta (deletion, cell growth assay) PMID:37787768
- ypt71: ypt71delta (deletion, cell growth assay) PMID:37787768
- SPOM_SPAC23G3.05C: rax1delta (deletion, cell growth assay) PMID:37787768
- pex14 (protein Pex14): pex14delta (deletion, cell growth assay) PMID:37787768
- mae1: mae1delta (deletion, cell growth assay) PMID:37787768
- dad3: dad3delta (deletion, cell growth assay) PMID:37787768
- pex11: pex11delta (deletion, cell growth assay) PMID:37787768
- grx3 (CIA machinery monothiol glutaredoxin Grx3): grx3delta (deletion, cell growth assay) PMID:37787768
- yos9: yos9delta (deletion, cell growth assay) PMID:37787768
- mlo1: mlo1delta (deletion, cell growth assay) PMID:37787768
- dop1: dop1delta (deletion, cell growth assay) PMID:37787768
- met8: met8delta (deletion, cell growth assay) PMID:37787768
- glo2 (hydroxyacylglutathione hydrolase Glo2): glo2delta (deletion, cell growth assay) PMID:37787768
- erv14: erv14delta (deletion, cell growth assay) PMID:37787768
- pcf3: pcf3delta (deletion, cell growth assay) PMID:37787768
- SPOM_SPCC1259.08: SPCC1259.08delta (deletion, cell growth assay) PMID:37787768
- prz1: prz1delta (deletion, cell growth assay) PMID:37787768
- osh2: osh2delta (deletion, cell growth assay) PMID:37787768
- spx2: spx2delta (deletion, cell growth assay) PMID:37787768
- vba2 (vacuolar amino acid uptake transporter): vba2delta (deletion, cell growth assay) PMID:37787768
- SPOM_SPAC2E1P3.01: SPAC2E1P3.01delta (deletion, cell growth assay) PMID:37787768
- fab1: fab1delta (deletion, cell growth assay) PMID:37787768
- SPOM_SPBC16H5.14C: SPBC16H5.14cdelta (deletion, cell growth assay) PMID:37787768
- atp7: atp7delta (deletion, cell growth assay) PMID:37787768
- did4: did4delta (deletion, cell growth assay) PMID:37787768
- trk2: trk2delta (deletion, cell growth assay) PMID:37787768
- mta1: mta1delta (deletion, cell growth assay) PMID:37787768
- elp5: elp5delta (deletion, cell growth assay) PMID:37787768
- arb2: arb2delta (deletion, cell growth assay) PMID:37787768
- cnt5: cnt5delta (deletion, cell growth assay) PMID:37787768
- sec6102: ssh1delta (deletion, cell growth assay) PMID:37787768
- rad54: rad54delta (deletion, cell growth assay) PMID:37787768
- nht1: nht1delta (deletion, cell growth assay) PMID:37787768
- pof10: pof10delta (deletion, cell growth assay) PMID:37787768
- SPOM_SPAC186.07C: SPAC186.07cdelta (deletion, cell growth assay) PMID:37787768
- she9: she9delta (deletion, cell growth assay) PMID:37787768
- SPOM_SPBC28F2.05C: SPBC28F2.05cdelta (deletion, cell growth assay) PMID:37787768
- fip1: fip1delta (deletion, cell growth assay) PMID:37787768
- scd2: scd2delta (deletion, cell growth assay) PMID:37787768
- lsm8: lsm8delta (deletion, cell growth assay) PMID:37787768
- rhp41: rhp41delta (deletion, cell growth assay) PMID:37787768
- SPOM_SPBC1604.12: SPBC1604.12delta (deletion, cell growth assay) PMID:37787768
- ptc1: ptc1delta (deletion, cell growth assay) PMID:37787768
- SPOM_SPCC306.11 (uncharacterized protein): SPCC306.11delta (deletion, cell growth assay) PMID:37787768
- rng8: rng8delta (deletion, cell growth assay) PMID:37787768
- leu2: leu2delta (deletion, cell growth assay) PMID:37787768
- pef1: pef1delta (deletion, cell growth assay) PMID:37787768
- otu2: otu2delta (deletion, cell growth assay) PMID:37787768
- iec3: iec3delta (deletion, cell growth assay) PMID:37787768
- SPOM_SPAC186.02C: SPAC186.02cdelta (deletion, cell growth assay) PMID:37787768
- npc2: npc2delta (deletion, cell growth assay) PMID:37787768
- alp31: alp31delta (deletion, cell growth assay) PMID:37787768
- ppk27: ppk27delta (deletion, cell growth assay) PMID:37787768
- gid1: gid1delta (deletion, cell growth assay) PMID:37787768
- puc1: puc1delta (deletion, cell growth assay) PMID:37787768
- nup132: nup132delta (deletion, cell growth assay) PMID:37787768
- pet117: pet117delta (deletion, cell growth assay) PMID:37787768
- SPOM_SPAC11D3.11C (Zn(II)2Cys6 transcription factor domain-containing protein): SPAC11D3.11cdelta (deletion, cell growth assay) PMID:37787768
- los1 (karyopherin exportin-T Los1): los1delta (deletion, cell growth assay) PMID:37787768
- SPOM_SPAC17G6.03: efn3delta (deletion, cell growth assay) PMID:37787768
- rpl39: rpl39delta (deletion, cell growth assay) PMID:37787768
- rpn1302: rpn1302delta (deletion, cell growth assay) PMID:37787768
- SPOM_SPBC17A3.05C: SPBC17A3.05cdelta (deletion, cell growth assay) PMID:37787768
- SPOM_SPAC16A10.03C: SPAC16A10.03cdelta (deletion, cell growth assay) PMID:37787768
- spt6 (transcription elongation factor Spt6): spt6delta (deletion, cell growth assay) PMID:37787768
- pku70: pku70delta (deletion, cell growth assay) PMID:37787768
- pep3: pep3delta (deletion, cell growth assay) PMID:37787768
- gpx1: gpx1delta (deletion, cell growth assay) PMID:37787768
- gmh2: gmh2delta (deletion, cell growth assay) PMID:37787768
- msh2: msh2delta (deletion, cell growth assay) PMID:37787768
- sac32: sac32delta (deletion, cell growth assay) PMID:37787768
- meu43: meu43delta (deletion, cell growth assay) PMID:37787768
- rqc2: rqc2delta (deletion, cell growth assay) PMID:37787768
- SPOM_SPAC8E11.05C: laa2delta (deletion, cell growth assay) PMID:37787768
- fkh1: fkh1delta (deletion, cell growth assay) PMID:37787768
- pbi2: pbi2delta (deletion, cell growth assay) PMID:37787768
- SPOM_SPAC694.03: SPAC694.03delta (deletion, cell growth assay) PMID:37787768
- SPOM_SPBC11C11.01: SPBC11C11.01delta (deletion, cell growth assay) PMID:37787768
- mmf2: mmf2delta (deletion, cell growth assay) PMID:37787768
- nup124: nup124delta (deletion, cell growth assay) PMID:37787768
- SPOM_SPAC1039.06: SPAC1039.06delta (deletion, cell growth assay) PMID:37787768
- ckk2 (calcium/calmodulin-dependent (CaMKK) protein kinase kinase Ckk2/Ppk34): ckk2delta (deletion, cell growth assay) PMID:37787768
- mug70: mug70delta (deletion, cell growth assay) PMID:37787768
- trx1: trx1delta (deletion, cell growth assay) PMID:37787768
- hob3: hob3delta (deletion, cell growth assay) PMID:37787768
- pth4: pth4delta (deletion, cell growth assay) PMID:37787768
- dcd1: dcd1delta (deletion, cell growth assay) PMID:37787768
- trm61 (tRNA (m1A) methyltransferase complex catalytic subunit Trm61): trm61delta (deletion, cell growth assay) PMID:37787768
- pof4: pof4delta (deletion, cell growth assay) PMID:37787768
- srb11 (cyclin CycC-like Srb mediator subunit Srb11): srb11delta (deletion, cell growth assay) PMID:37787768
- nab3: nab3delta (deletion, cell growth assay) PMID:37787768
- mcs4: mcs4delta (deletion, cell growth assay) PMID:37787768
- SPOM_SPCC330.19C: SPCC330.19cdelta (deletion, cell growth assay) PMID:37787768
- pht1: pht1delta (deletion, cell growth assay) PMID:37787768
- SPOM_SPAC1687.14C: SPAC1687.14cdelta (deletion, cell growth assay) PMID:37787768
- SPOM_SPCC613.01 (transporter): SPCC613.01delta (deletion, cell growth assay) PMID:37787768
- SPOM_SPCC1235.17: SPCC1235.17delta (deletion, cell growth assay) PMID:37787768
- SPOM_SPAPB2C8.01: pfl10delta (deletion, cell growth assay) PMID:37787768
- ymr1: ymr1delta (deletion, cell growth assay) PMID:37787768
- dbl7: dbl7delta (deletion, cell growth assay) PMID:37787768
- rav2: rav2delta (deletion, cell growth assay) PMID:37787768
- san1: san1delta (deletion, cell growth assay) PMID:37787768
- oca3: oca3delta (deletion, cell growth assay) PMID:37787768
- ubp7: ubp7delta (deletion, cell growth assay) PMID:37787768
- fhn1: fhn1delta (deletion, cell growth assay) PMID:37787768
- vps1: vps1delta (deletion, cell growth assay) PMID:37787768
- caf1: caf1delta (deletion, cell growth assay) PMID:37787768
- SPOM_SPAC22F8.05: SPAC22F8.05delta (deletion, cell growth assay) PMID:37787768
- tea4: tea4delta (deletion, cell growth assay) PMID:37787768
- yam8: yam8delta (deletion, cell growth assay) PMID:37787768
- SPOM_SPAC6G10.10C: SPAC6G10.10cdelta (deletion, cell growth assay) PMID:37787768
- pxl1: pxl1delta (deletion, cell growth assay) PMID:37787768
- arv1: arv1delta (deletion, cell growth assay) PMID:37787768
- otu1: otu1delta (deletion, cell growth assay) PMID:37787768
- pdr16: pdr16delta (deletion, cell growth assay) PMID:37787768
- SPOM_SPAC926.02: SPAC926.02delta (deletion, cell growth assay) PMID:37787768
- trm732: trm732delta (deletion, cell growth assay) PMID:37787768
- SPOM_SPBC4.06: SPBC4.06delta (deletion, cell growth assay) PMID:37787768
- SPOM_SPCC825.01: SPCC825.01delta (deletion, cell growth assay) PMID:37787768
- rpl901 (60S ribosomal protein L9): rpl901delta (deletion, cell growth assay) PMID:37787768
- ago1: ago1delta (deletion, cell growth assay) PMID:37787768
- yap18: yap18delta (deletion, cell growth assay) PMID:37787768
- toe1: toe1delta (deletion, cell growth assay) PMID:37787768
- rnf170: rnf170delta (deletion, cell growth assay) PMID:37787768
- psk1: psk1delta (deletion, cell growth assay) PMID:37787768
- hsp3105: hsp3105delta (deletion, cell growth assay) PMID:37787768
- ebs1: esl1delta (deletion, cell growth assay) PMID:37787768
- ogm4: ogm4delta (deletion, cell growth assay) PMID:37787768
- mei3: mei3delta (deletion, cell growth assay) PMID:37787768
- pxp2: pxp2delta (deletion, cell growth assay) PMID:37787768
- bro1: bro1delta (deletion, cell growth assay) PMID:37787768
- mrt4: mrt4delta (deletion, cell growth assay) PMID:37787768
- iqw1 (WD repeat-containing protein): iqw1delta (deletion, cell growth assay) PMID:37787768
- gma12: gma12delta (deletion, cell growth assay) PMID:37787768
- sdh6: sdh6delta (deletion, cell growth assay) PMID:37787768
- SPOM_SPBC18H10.18C: SPBC18H10.18cdelta (deletion, cell growth assay) PMID:37787768
- raf2: raf2delta (deletion, cell growth assay) PMID:37787768
- rec27: rec27delta (deletion, cell growth assay) PMID:37787768

Identifier: FYPO:0009086
Synonyms: hypersensitive to lithium chloride and SDS; hypersensitive to lithium chloride and sodium dodecyl sulfate; sensitive to lithium chloride and SDS; sensitive to lithium chloride and SDS during vegetative growth; sensitive to lithium chloride and SDS in combination; sensitive to lithium chloride and sodium dodecyl sulfate during vegetative growth
Parent terms: is a increased sensitivity to chemical during vegetative growth
